Organism: Rattus norvegicus
Source: NCI-Nature Pathway Interaction Database, Enrichment Map gene sets
Note: members projected from human orthologs

Genes (72):
Ada, Adora2b, Anpep, Atp2b1, Bcl2, Birc3, Ca1, Casp6, Cbx4, Ccna1, Ccnb1, Ccnd1, Cd34, Cd4, Cdk6, Cdkn1a, Cdkn1b, Cdkn2a, Cebpa, Cebpb, Clta, Col1a2, Crebbp, Csf1r, Elane,
Ets1, Ets2, Gata1, Gata3, Gstm2, H2az1, Hes1, Hipk2, Hras, Hspa8, Iqgap1, Kit, Kitlg, Kras, Lect2, Lef1, Mad1l1, Maf, Map3k7, Mat2a, Mcm4, Myc, Myf6, Myod1, Nlk,
Nras, Pias3, Pim1, Ppidl1, Ppp3ca, Prtn3, Ptcra, Ptgs2, Rag2, Slc25a3, Smarca2, Snd1, Sp1, Spi1, Tab2, Tfec, Tom1, Trim28, Ube2i, Wnt1, Yeats4, Zfhx3

Pathway: C-MYB transcription factor network
